Organism: Gallus gallus
Source: miRDB v6.0
Method: targets predicted by MirTarget, scored from 50 to 100; a score above 80 is most likely real

Predicted targets, score 80 to 90 (167):
ABCA3, ACOT9, ACP2, ACTR8, ADCY3, ADNP, AFTPH, AGPAT3, AGPAT5, ANKIB1, APPL1, ARFGEF1, ARHGAP11B, ASH1L, ASXL3, ATP9B, ATXN1L, AUH, BCL7A, BEST1, BLZF1, BRD1, C16orf52, CAB39, CAT,
CCSER1, CELF1, CHFR, CLOCK, CMTR1, CNKSR2, COLEC11, CTTNBP2, CUL5, CXCL12, DCAF7, DENND6A, DHRS13, DNAAF10, DNAJA2, DNAJB9, DOCK10, DOCK9, DYNLT3, ECT2, EDEM3, EMC7, EPG5, EPHX3, FBXO22,
FEM1C, FGFR1OP2, FOXP2, GABBR2, GAPVD1, GNA12, GNB1, GPATCH2, GPC5, GPR137C, HOXA9, HS1BP3, IBTK, IDI1, IFNKL1, IKZF1, ITPKC, JAKMIP2, JAZF1, KBTBD3, KCNB2, KIAA1671, KIF1B, LGR5, LIN9,
LLGL2, LOC101747587, LOC101752260, LOC427973, LOC769510, LPGAT1, LRCH1, LRIG1, LRP2, LYPD1, MAP3K15, MAP4K3, MARCHF4, MFSD4A, MFSD7, MIER3, MRM2, MSI2, MTMR10, MYCL, MYORG, NAV3, NEIL3, NRBP1, NSFL1C,
NUFIP2, OSBPL6, OTUD1, OXSR1, PCSK5, PDCD6, PDXDC1, PHTF2, PIP5K1C, PLEKHA1, PLXNA4, PNRC1, PPP1R12A, PUM2, RAB18, RAB1B, RAC2, RAD23B, RADX, RBMS1, RGL1, RNF111, RNF4, RPS6KA1, RSPH10B,
SBF2, SCN2A, SEMA6D, SHCBP1, SLC16A9, SLC24A3, SLC26A5, SLC37A1, SLC7A14, SNAP47, SOCS3, SPATA2, SPSB1, SPTBN1, STK26, STRN3, SUZ12, TAOK1, TCIM, TDRP, THBS1, TMCC3, TMEM117, TMEM139, TMTC2,
TOM1, TPPP, TSPAN1, TUB, TXNRD3, UQCC1, USP12, USP6, VCF1, VPS37B, WDR1, YTHDC1, ZER1, ZMAT4, ZNF367, ZNF831, ZNHIT6

Predicted targets, score 90 to 100 (137):
ABHD4, ABR, ADGRL2, ADIPOR2, ANO1, ARFIP1, ARMC8, ARRDC3, ARRDC4, ATP10A, ATRN, ATXN1, ATXN7L1, BCAR3, BEND4, BICD1, BRWD3, BTBD10, BTBD6, C1GALT1C1, C2CD5, C3orf70, CAST, CBS, CBX7,
CCNL1, CDYL2, CEP350, CHIC1, CNNM2, CNOT6L, CTHRC1, DCUN1D3, DDX3X, DNAAF9, E2F8, EDNRB, EIF4G2, ELL2, ELOVL5, ENC1, FAM117B, FAM180A, FAM69A, FBXO32, FBXO8, FGF6, G3BP2, GABRA1, GALNT12,
GALNT13, GAS7, GCC2, GID4, GLCCI1, GPCPD1, GSC, GTF2A1, GULP1, HBP1, HCFC2, HHIP, HIPK2, HOMER1, ID2, IKZF5, INO80, KAZN, KBTBD8, KIAA2013, KLF10, KLF13, KNG1, KPNA6, LAMP1,
LGALSL, LOC423499, LONRF1, LRIG3, MBNL2, MED26, MORF4L1, NPAS2, NPAS3, NT5DC3, PDC, PDZD2, PIK3R3, PLXNA1, PPP1R13B, PPTC7, PRKX, PSAP, RAB8B, RAP1B, RAPGEF2, RFX4, RHOB, RNF11, ROR1,
RORA, SATB1, SCLT1, SDC1, SEC61A2, SGK1, SIN3B, SLC26A4, SLC35D1, SLC9A2, SMARCA2, SMURF1, SMURF2, SNF8, SNX33, SOCS1, STK39, SYT1, TCAIM, TENM1, TFEC, TGIF1, TMCO3, TMEM47, TNFAIP3,
TRPV2, TSHZ3, TXNRD1, UBE2D2, VPS39, WDR44, WWP1, XK, XKR6, ZBTB18, ZMYND11, ZNF385B

Transcript models since retired from RefSeq, score 80 or more (254):
XM_015281495, XM_004936967, XM_015295436, XM_015284971, XM_015295900, XM_015277834, XM_015280157, XM_015291603, XM_015291334, XM_015288992, XM_015291940, XM_015291708, XM_015285322, XM_015291329, XM_015275967, XM_015275780, XM_015280168, XM_015286433, XM_015275474, XM_015281496, XM_004937167, XM_015288813, XM_015276328, XM_015284967, XM_015286513,
XM_004949132, XM_015284568, XM_004939910, XM_015284966, XM_015285323, XM_015288799, XM_015296185, XM_015282889, XM_015282888, XM_015282883, XM_015286500, XM_015278958, XM_015296182, XM_015276330, XM_015291601, XM_004947264, XM_015285324, XM_015289633, XM_015286383, XM_015280152, XM_015294376, XM_015284550, XM_004937725, XM_015282885, XM_015291944,
XM_015302447, XM_015279361, XM_015290941, XM_015291600, XM_422058, XM_418290, XM_015278888, XM_015289557, XM_015284959, XM_015295839, XM_015282814, XM_015296173, XM_015291659, XM_015290495, XM_015282611, XM_015290496, XM_015292264, XM_015296172, XM_015291670, XM_015275962, XM_015276637, XM_004936591, XM_416699, XM_015281142, XM_015291331,
XM_015286870, XM_015291937, XM_015291604, XM_414420, XM_015297586, XM_015280167, XM_015297072, XM_015298544, XM_015285327, XM_004942764, XM_015291327, XM_015295438, XM_015288991, XM_015296484, XM_015288794, XM_004938814, XM_415857, XM_015282498, XM_015284265, XM_015278895, XM_004935074, XM_015282887, XM_015283944, XM_015287271, XM_015291675,
XM_015277684, XM_015290497, XM_015277501, XM_004937722, XM_015280178, XM_015279350, XM_015286871, XM_015282892, XM_003641852, XM_015289635, XM_015289558, XM_015284057, XM_004938815, XM_015286512, XM_015278887, XM_015291941, XM_015282276, XM_015278243, XM_015282270, XM_015279534, XM_015280177, XM_015293637, XM_015295215, XM_015287841, XM_015279343,
XM_015282613, XM_015285321, XM_015282273, XM_015282080, XM_015290709, XM_015282274, XM_015296167, XM_015282891, XM_015291650, XM_015285328, XM_015283943, XM_015290670, XM_015284964, XM_015282882, XM_015288349, XM_015291720, XM_004941488, XM_015296178, XM_015294823, XM_015278687, XM_015286808, XM_015275963, XM_015280180, XM_015280175, XM_015291664,
XM_015295439, XM_015282890, XM_015281140, XM_015282815, XM_015285325, XM_004945099, XM_004937848, XM_015295840, XM_015276326, XM_015282884, XM_004941529, XM_015282946, XM_015288348, XM_015284844, XM_015296177, XM_015290715, XM_015300937, XM_015291624, XM_004944286, XM_015291647, XM_015293599, XM_015287964, XM_015289634, XM_015280182, XM_015280169,
XM_015295220, XM_015287343, XM_424470, XM_015292118, XM_015296180, XM_015280166, XM_015282275, XM_015295435, XM_015288805, XM_015277399, XM_015290710, XM_015291947, XM_015284267, XM_015282277, XM_015281497, XM_015291332, XM_015277502, XM_015284841, XM_015289631, XM_015284551, XM_004948610, XM_015284052, XM_015276619, XM_414141, XM_015285389,
XM_422703, XM_015282612, XM_015296171, XM_015279396, XM_015278775, XM_015280179, XM_015286869, XM_015282886, XM_015278889, XM_015286042, XM_004939911, XM_015293210, XM_015291330, XM_015296176, XM_015282881, XM_015285326, XM_004937723, XM_003642995, XM_015287342, XM_015302242, XM_015286497, XM_015294161, XM_015286384, XM_015278087, XM_015296183,
XM_015278844, XM_015294808, XM_015291943, XM_015291625, XM_004937731, XM_015284266, XM_004948609, XM_015290942, XM_015296867, XM_015294047, XM_015291945, XM_015280165, XM_015291638, XM_015283940, XM_015296168, XM_015277498, XM_004942692, XM_015286657, XM_015291942, XM_015284965, XM_015281494, XM_003640755, XM_015280154, XM_015284574, XM_015278728,
XM_015281230, XM_015296170, XM_015282271, XM_015284580

microRNA: gga-miR-1639
